Organism: Homo sapiens
Source: singleCellBase
Tissue: Epididymis

Markers, PMID 32855272 (1):
- ELAVL4 (ELAV like RNA binding protein 4)

Cell type: Efferent duct cells, Epididymis
Papers: An atlas of human proximal epididymis reveals cell-specific functions and distinct roles for CFTR
